Organism: Caenorhabditis elegans
Source: WormBase anatomy annotations
Further genes annotated only to more specific terms: 730

Genes expressed here (386):
- aak-2 (5'-AMP-activated protein kinase catalytic subunit alpha-2): WBPaper00031692
- aakg-5 (CBS domain-containing protein): WBPaper00044832
- abce-1 (ABC transporter, class E): WBPaper00024370
- ace-3: WBPaper00006040
- acn-1: WBPaper00006295
- acr-7: uncertain, WBPaper00042091
- acs-3: WBPaper00037667
- adm-4: WBPaper00062614
- adr-1: WBPaper00005596
- adt-1: WBPaper00005189
- adt-2 (A disintegrin and metalloproteinase with thrombospondin motifs adt-2;Peptidase M12B domain-containing protein): WBPaper00038069
- akt-1: partial, WBPaper00003173
- akt-2: partial, WBPaper00003173
- alg-1: WBPaper00006525; WBPaper00034755; WBPaper00040911; 1 more
- alg-2: WBPaper00040911; WBPaper00065028
- alx-1: WBPaper00026869
- amx-2: WBPaper00046811; WBPaper00050796
- ant-1.1: WBPaper00033159
- apa-2: WBPaper00026667
- apl-1: WBPaper00031506; WBPaper00037623
- apm-1: WBPaper00004278
- apm-3: WBPaper00026639
- apx-1: WBPaper00034675
- arf-1: WBPaper00006525; WBPaper00024631
- arf-5: WBPaper00024631
- arf-6: WBPaper00024631
- ari-1.1: WBPaper00027075
- bar-1: WBPaper00024331
- baz-2: WBPaper00003997
- bec-1: WBPaper00026705
- bed-3: WBPaper00048402 | uncertain, WBPaper00035599
- bicd-1: WBPaper00053617
- bli-4: WBPaper00002160
- bli-5: WBPaper00027125
- bus-18 (Lysophosphatidylinositol acyltransferase 10): WBPaper00032379; WBPaper00036723
- C08E3.13: WBPaper00003859
- C09F5.1: WBPaper00053826
- cacn-1: WBPaper00035978
- cap-1: WBPaper00065093
- catp-6: WBPaper00053837
- catp-7: WBPaper00053837
- ccdc-55: WBPaper00040713
- ccm-3: WBPaper00006525; WBPaper00029055; WBPaper00046519
- cct-1: WBPaper00002985
- cdc-42 (Cell division control protein 42 homolog): WBPaper00045004
- cdk-4: WBPaper00003752
- ceh-2: WBPaper00041419; WBPaper00005973
- ceh-88: WBPaper00006525; WBPaper00029055
- cgef-1: WBPaper00053813
- cgt-2: WBPaper00038174
- chd-3: partial, WBPaper00037765
- che-14: WBPaper00004384
- chhy-1: WBPaper00036418
- clh-1: WBPaper00003816
- clh-3: WBPaper00004423
- clh-6: WBPaper00006525; WBPaper00065267
- clp-1: WBPaper00040962
- clp-7: WBPaper00040962
- cog-1: WBPaper00056194; WBPaper00064080
- cogc-3 (Conserved oligomeric Golgi complex subunit 3;Conserved oligomeric Golgi complex subunit 3 C-terminal domain-containing protein): WBPaper00026979
- col-130: WBPaper00027758
- col-19: WBPaper00005747
- cox-6C (Mitochondrial cytochrome c oxidase subunit VIc/VIIs domain-containing protein): WBPaper00036040
- cpl-1: WBPaper00005099
- cpn-3: WBPaper00038444
- cpz-1: WBPaper00006379
- crh-2: uncertain, WBPaper00042262
- crml-1: WBPaper00038444 | partial, WBPaper00032941
- crp-1: WBPaper00025137
- csb-1 (DNA repair and recombination protein RAD54-like): WBPaper00005346
- cst-1: WBPaper00027662
- cul-2: WBPaper00003829
- cuti-1 (Protein cuti-1): WBPaper00033062
- cwc-15: WBPaper00038444
- cwn-1 (Protein Wnt-1): WBPaper00037046
- cyd-1: WBPaper00003752
- daf-12: WBPaper00004181
- daf-18 (Phosphatidylinositol 3,4,5-trisphosphate 3-phosphatase and dual-specificity protein phosphatase daf-18): WBPaper00041458
- daf-2: WBPaper00064632
- daf-4: WBPaper00059222
- daf-41: WBPaper00046600
- dbd-13: WBPaper00027104
- ddo-3: WBPaper00006525; WBPaper00055548
- dgn-1: WBPaper00027321
- did-2: WBPaper00006525; WBPaper00026667
- div-1: WBPaper00054520
- dlg-1: WBPaper00053617
- dma-1: WBPaper00040470
- dnj-27: WBPaper00042360
- dnpp-1: WBPaper00042055
- dop-4: WBPaper00026646
- doxa-1: WBPaper00041607
- dpy-31: WBPaper00035910
- dre-1: WBPaper00029151
- drr-2: WBPaper00036246
- dsh-1: WBPaper00040178; WBPaper00053617
- eaf-1: WBPaper00040146
- eak-7: WBPaper00036472
- eat-17: WBPaper00042474
- eel-1: WBPaper00051148
- egg-6: WBPaper00040698
- egl-18: WBPaper00006429
- egl-47: WBPaper00024411
- ell-1: WBPaper00040146
- elo-6: WBPaper00024532
- elpc-1: WBPaper00034713
- elpc-3: WBPaper00034713
- enpl-1 (Endoplasmin homolog): WBPaper00060476
- epi-1: WBPaper00027758
- epn-1: WBPaper00043929
- ets-4: partial, WBPaper00037624
- exc-4: WBPaper00006263
- exc-7: WBPaper00058767
- exoc-7 (Exocyst complex component 7): WBPaper00040841
- F01D4.5: WBPaper00056718
- F42A8.1: WBPaper00003859
- F44A2.3: WBPaper00030985
- F47B8.8: WBPaper00002318
- F55H12.4: WBPaper00034649
- fahd-1: WBPaper00048422
- famk-1: WBPaper00058593
- far-3: WBPaper00032031
- fax-1: partial, WBPaper00026828
- flcn-1 (Folliculin;Folliculin DENN domain-containing protein;UDENN FLCN/SMCR8-type domain-containing protein): WBPaper00042236
- fln-2: WBPaper00039984
- flp-34: WBPaper00059878
- fshr-1: WBPaper00029084
- gap-2: WBPaper00003085
- glb-12: WBPaper00048924
- gly-13: WBPaper00003352
- goa-1: WBPaper00002142
- gon-14 (HAT C-terminal dimerization domain-containing protein): WBPaper00024213; WBPaper00026963
- gos-28: WBPaper00034768
- gst-30: WBPaper00031184
- gvd-1: WBPaper00066528
- hda-1: WBPaper00043890
- hen-1: WBPaper00005300
- hex-2: WBPaper00030867
- hex-5: WBPaper00030867
- hgrs-1: WBPaper00026641
- hlh-30: WBPaper00045314
- hmg-1.1: WBPaper00027683
- hrpc-1: WBPaper00005281; WBPaper00029055
- hsp-16.2: WBPaper00004387
- hsp-43: WBPaper00004245; WBPaper00004387
- hst-3.2: WBPaper00041895
- hut-1: WBPaper00032977
- ida-1: WBPaper00013484
- ifa-1: WBPaper00004761; WBPaper00006137
- ifa-4 (Intermediate filament protein ifa-4): WBPaper00054672
- ifb-1: WBPaper00004761; WBPaper00006137
- ife-2: WBPaper00036364
- igcm-3: WBPaper00033047
- ing-3: WBPaper00032356
- inx-10: WBPaper00005286
- inx-12: WBPaper00034741
- inx-13: WBPaper00005286
- inx-5: WBPaper00005286; WBPaper00034741
- inx-8: WBPaper00034741
- inx-9: WBPaper00034741
- itr-1: WBPaper00004568
- itsn-1: partial, WBPaper00031546
- K05B2.2: WBPaper00044287
- K10B3.1: enriched, WBPaper00029359
- K10C3.4: WBPaper00032230
- kcc-1: WBPaper00035082
- kgb-1: WBPaper00055168; WBPaper00055423
- kin-10 (Casein kinase II subunit beta): WBPaper00045273
- kin-19: WBPaper00037838
- lat-1: WBPaper00006525; WBPaper00035406
- ldb-1: WBPaper00004360
- lep-5: WBPaper00056551
- let-19: WBPaper00006525; WBPaper00024228
- let-363: WBPaper00053813
- let-4: WBPaper00040698
- let-418: partial, WBPaper00037765
- let-526: WBPaper00040473
- let-7 (ncRNA): WBPaper00032329; WBPaper00045911
- lgg-1: WBPaper00006070; WBPaper00065229
- lgg-2: WBPaper00036347
- lim-8: WBPaper00030924
- lim-9: WBPaper00030924
- lin-10: WBPaper00003566
- lin-11: WBPaper00006525; WBPaper00003025; WBPaper00024467; 2 more
- lin-12: WBPaper00003203
- lin-17: WBPaper00024383
- lin-18: WBPaper00024383
- lin-29: WBPaper00029055; WBPaper00059516
- lin-54: WBPaper00027683
- lips-6: partial, WBPaper00056530
- lips-7: WBPaper00046138
- lis-1: WBPaper00006525; WBPaper00029200
- lit-1: WBPaper00036466; WBPaper00045459
- lpr-3: WBPaper00052963
- lrk-1 (Leucine-rich repeat serine/threonine-protein kinase 1): WBPaper00032949
- mab-7: WBPaper00031131
- magi-1: WBPaper00032939
- mai-1: WBPaper00052941
- maph-1.1: WBPaper00049959
- mboa-7: WBPaper00031342
- mbr-1: partial, WBPaper00026753
- mct-3: uncertain, WBPaper00005281
- mec-3: partial, WBPaper00001237
- mec-8: WBPaper00005568
- memo-1: WBPaper00050656
- mett-10: WBPaper00034719
- mib-1: WBPaper00053831
- mig-14: WBPaper00045530
- mig-22: WBPaper00024879; WBPaper00028501
- mir-1022: WBPaper00053778
- mir-52: WBPaper00036127
- mir-53: WBPaper00032329; WBPaper00036127
- mir-80: WBPaper00032329; WBPaper00044166
- mir-84: WBPaper00032329; WBPaper00028747
- mmad-1: uncertain, WBPaper00005281
- mnm-2: WBPaper00031067
- mom-2: WBPaper00037046
- mom-5 (Protein mom-5): WBPaper00024672
- mps-1: WBPaper00005801
- mrp-5: enriched, WBPaper00029359
- mtm-1 (Phosphatidylinositol-3,5-bisphosphate 3-phosphatase mtm-1): WBPaper00035284
- mtm-9: WBPaper00037794
- nab-1: WBPaper00028874
- nas-27: WBPaper00006525; WBPaper00035910
- nas-36: WBPaper00024242
- nas-37: WBPaper00006525; WBPaper00035910
- nas-7: WBPaper00035910
- nck-1: WBPaper00038275
- nekl-3: WBPaper00046177
- nex-1: WBPaper00002424
- nhr-111: uncertain, WBPaper00041200
- nhr-206: WBPaper00029055; WBPaper00036257
- nhr-23: WBPaper00041419; WBPaper00065319
- nhr-40: WBPaper00028428
- nhr-63: partial, WBPaper00029055
- nhr-85: WBPaper00006412
- nhr-91: WBPaper00006412
- nhx-8 (Sodium/hydrogen exchanger): WBPaper00005421
- nmy-2: WBPaper00051366
- nog-1: WBPaper00044873
- nra-2: WBPaper00034730
- nra-4: WBPaper00006525; WBPaper00034730
- nsf-1: WBPaper00027676
- nstp-4: WBPaper00006525; WBPaper00030855
- nuc-1: partial, WBPaper00035271
- pacs-1: WBPaper00026667
- pad-2: uncertain, WBPaper00024260
- pan-1: WBPaper00042412
- paqr-3: WBPaper00039827
- par-1: WBPaper00005653
- pas-5: WBPaper00040206
- pat-12: WBPaper00006525; WBPaper00037850
- pat-2: WBPaper00006525; WBPaper00030828
- pat-3: WBPaper00038447
- peb-1: WBPaper00004526; WBPaper00026629
- pen-2: WBPaper00005374
- pes-7: WBPaper00001752; WBPaper00006525
- pfn-1: WBPaper00026958
- phm-2: WBPaper00056538
- picd-1: WBPaper00064284
- pink-1: WBPaper00032949
- pkc-3: WBPaper00002989
- plc-1: WBPaper00024374
- plr-1: partial, WBPaper00046126
- pmpl-1: WBPaper00036040
- png-1: WBPaper00035880
- pop-1: WBPaper00024693
- pptr-1: WBPaper00032946
- prkl-1: WBPaper00040178; WBPaper00044287
- pst-2: WBPaper00035477
- ptc-3 (Protein patched homolog 3): WBPaper00037993
- ptr-4: partial, WBPaper00062109
- puf-8: WBPaper00028346
- R01E6.5: WBPaper00026629
- R13H4.5: partial, WBPaper00005281
- rab-19: uncertain, WBPaper00044287
- rab-6.1 (Ras-related protein rab-6.1): WBPaper00049258
- rab-6.2: WBPaper00040563
- rabx-5: WBPaper00060348
- rad-23: WBPaper00048699
- ral-1: WBPaper00055163
- rbc-1: WBPaper00027104
- rbpl-1: WBPaper00042183
- rcan-1: WBPaper00050471
- reps-1: WBPaper00044183
- rer-1: WBPaper00006525; WBPaper00036040
- rga-2: WBPaper00030733
- rhr-2: WBPaper00049246
- rhy-1: WBPaper00028496
- rib-1: WBPaper00050624
- rig-4: WBPaper00033047
- riok-1: WBPaper00045385
- rncs-1: WBPaper00032126
- rnf-121: WBPaper00036076
- rnst-2: WBPaper00055004
- rpn-10: WBPaper00049177
- rpom-1 (DNA-directed RNA polymerase): WBPaper00056936
- rsbp-1: WBPaper00041132
- rsf-1: WBPaper00041898
- sago-1: WBPaper00006525; WBPaper00065028
- sam-10: WBPaper00037849
- scav-3: WBPaper00050406
- sdn-1: WBPaper00024413; WBPaper00026825
- sec-10: WBPaper00045906
- sel-2 (Putative neurobeachin homolog): WBPaper00028987
- sem-2: WBPaper00038130
- ser-3: WBPaper00028562
- ser-5: WBPaper00032881
- set-1: WBPaper00006525; WBPaper00005352
- set-18: WBPaper00038444
- sft-4: WBPaper00006525; WBPaper00025129
- shn-1: WBPaper00006456
- sma-9: WBPaper00006346
- smf-3: WBPaper00035236
- smo-1: WBPaper00006525; WBPaper00024467
- snap-29: WBPaper00038394
- snf-12: WBPaper00038424
- soc-1: WBPaper00004943
- sod-3: WBPaper00049424
- spas-1: WBPaper00029440; WBPaper00053032
- sqst-1: WBPaper00054926
- sqv-1: WBPaper00005867
- sqv-4: WBPaper00005541
- sqv-5: WBPaper00005867
- srap-1: WBPaper00042458
- srb-16: WBPaper00006525; WBPaper00053510
- srbc-58: WBPaper00006525; WBPaper00053510
- src-2: WBPaper00005681
- srp-6: WBPaper00031025
- sta-2: WBPaper00038424
- sti-1: WBPaper00033208
- stn-2: WBPaper00032183
- str-52: uncertain, WBPaper00053510
- sup-17: WBPaper00050625
- sur-7: WBPaper00006388
- syg-1: WBPaper00005760
- syg-2: WBPaper00033047
- tat-2: WBPaper00040902
- tat-3: WBPaper00031317
- tba-6 (Tubulin alpha chain): WBPaper00013115
- teg-1: WBPaper00050164
- tes-1 (uncharacterized protein): WBPaper00064685
- toh-1: WBPaper00035910
- tra-3: WBPaper00040962
- trak-1: uncertain, WBPaper00031987
- trpa-1: WBPaper00029313
- trxr-1: WBPaper00041336
- trxr-2: WBPaper00041336
- tsp-14: WBPaper00059222
- tsp-15: WBPaper00024872
- tsp-17: WBPaper00046082
- tsp-21: WBPaper00046810
- ttc-17: WBPaper00061536
- ttm-1 (Zinc transporter ttm-1): WBPaper00042445
- txdc-9: WBPaper00006406
- tyra-3: WBPaper00028762
- uev-1 (Ubiquitin-conjugating enzyme E2 ): WBPaper00037956
- uig-1: WBPaper00056704
- unc-115 (Actin-binding lim zn-finger protein limatin involved in axon guidance): WBPaper00003196
- unc-23: WBPaper00048629
- unc-32: WBPaper00004842
- unc-60: WBPaper00005824
- unc-62: WBPaper00035102; WBPaper00042262
- unc-64: WBPaper00003101
- unc-71: WBPaper00002626
- unc-73: WBPaper00026785
- unc-78: WBPaper00027147; WBPaper00038403
- unc-87 (Protein unc-87): WBPaper00046489
- vang-1: WBPaper00040178
- vav-1: WBPaper00026850
- vha-19: WBPaper00041266
- vha-5: WBPaper00028924
- vhp-1: WBPaper00024218
- vig-1: WBPaper00006525; WBPaper00032200
- vps-32.1: WBPaper00033139
- vps-52: WBPaper00006525; WBPaper00044484
- vrk-1: WBPaper00006525; WBPaper00028914
- wdr-5.1: WBPaper00032309
- wts-1: WBPaper00034726
- yap-1: WBPaper00041976
- zfp-2: WBPaper00029055; WBPaper00029258
- zig-3: WBPaper00005064
- ZK795.3: WBPaper00025169
- ZK899.2 (DUF7802 domain-containing protein): WBPaper00002319
- ztf-2 (Zinc finger protein ztf-2): WBPaper00027683
- ztf-6: WBPaper00027683; WBPaper00029055

Genes expressed here: WBPaper00005281 (6):
- dhs-31 (C-factor)
- tmem-184 (Transmembrane protein 184B)
- ngat-1 (Beta-1,4-N-acetylgalactosaminyltransferase)
- dpy-22 (Mediator of RNA polymerase II transcription subunit 12)
- gpa-14 (Guanine nucleotide-binding protein alpha-14 subunit)
- M03C11.3 (PH domain-containing protein)

Genes expressed here: WBPaper00006525 (234):
E02D9.1, hosl-1, djr-1.2, siah-1, srr-6, cox-17, mai-2, rpl-24, ced-12, C13F10.7, srab-13, dis-3, nrd-1, tag-243, chin-1, sahd-1, ccdc-47, mrpl-16, F23F1.5, mcm-2, ldh-1, ZC373.5, grl-25, C17H11.6, fubl-1,
nmt-1, sdhb-1, sul-3, arr-1, rpl-34, gpa-10, T03F6.3, calu-1, gly-3, peli-1, dcap-1, F08G12.1, Y41D4A.4, dct-6, madd-2, ceh-74, stn-1, ZK829.7, isp-1, mccc-1, hmg-11, pod-2, rab-30, hphd-1, eif-2Bepsilon,
pdhb-1, slc-25A18.1, rpl-11.2, got-1.2, ife-4, gsp-1, asna-1, atx-3, fhod-1, D2045.9, F53E10.1, ptb-1, hinf-1, tkt-1, hum-5, C38H2.2, sams-3, cash-1, ppk-1, rgl-1, cdc-25.2, nhr-148, R12E2.13, lbp-5, ttc-7,
prel-1, syf-3, cts-1, tep-1, ubc-20, mask-1, Y54F10AL.1, abts-1, nas-19, F16A11.1, vps-37, fath-1, pals-26, unc-63, best-13, ntl-2.1, F52D10.2, ham-3, rege-1, unc-94, nduf-9, nhr-112, F37H8.5, eif-6, uaf-2,
tli-1, rsp-1, Y54E2A.4, nas-38, zipt-17, rps-29, spk-1, T24H10.1, tre-3, T28C6.7, dlat-1, eif-2gamma, Y54G2A.18, his-2, cal-4, gex-5, hum-1, rpn-5, ipla-6, cls-1, metl-1, C23H4.6, rpt-3, let-653, K09A9.6,
C29G2.2, cdh-4, tag-196, tsn-1, F35D11.3, snr-5, F33H2.3, pifk-1B, C10G8.8, eif-3.E, tre-2, syx-5, shc-1, ampd-1, adss-1, mnr-1, nonu-1, R11.3, atp-3, sel-9, Y53C12B.1, plp-1, scd-1, ttyh-1, tre-4,
fkb-6, krr-1, cfim-2, dog-1, T26E3.4, fmo-4, sknr-1, larp-1, dgk-1, git-1, ketn-1, hmg-1.2, F36D4.5, cids-1, pbrm-1, rsp-8, mut-7, rnr-1, idhb-1, Y75B8A.7, miz-1, tent-5, tmem-189, clp-9, cfh-1,
cubn-1, adah-1, yju-2, rpl-28, maea-1, haf-7, glb-18, sir-2.2, adk-1, soc-2, gcy-28, exc-6, gid-1, let-92, nol-6, eif-1.A, Y32H12A.8, rpt-2, C08B6.8, rskn-2, lonp-1, srh-15, F39H11.1, eif-3.B, kars-1,
acl-14, sym-4, rpl-7A, cav-2, grl-14, frm-4, jhdm-1, idh-1, C16C10.4, mlc-5, bris-1, grd-12, idha-1, let-754, ppk-2, paa-1, C18F10.7, zyx-1, erfa-3, sftb-2, tbb-2, cnb-1, F53B1.2, myrf-1, F53E4.1,
rhr-1, lin-13, ufm-1, cdr-2, mig-38, grl-15, grl-4, pad-1, ZK632.12

Genes expressed here: WBPaper00006525; WBPaper00038444 (4):
R04F11.5 W09C5.1 lnkn-1 aldo-1

Genes expressed here: WBPaper00006525 | enriched, WBPaper00029359 (4):
- enol-1 (Enolase)
- rbm-28 (RRM domain-containing protein)
- erp-44.1 (Thioredoxin domain-containing protein)
- pqbp-1.1 (WW domain-containing protein)

Genes expressed here: WBPaper00032329 (24):
mir-237 mir-44 mir-42 mir-48 lin-4 mir-359 mir-57 mir-41 mir-228 mir-241 mir-61 mir-90 mir-47 mir-785 mir-784 mir-54 mir-250 mir-71 mir-231 mir-230 mir-56 mir-59 mir-235 mir-35

Genes expressed here: WBPaper00041419 (13):
- aha-1 (Aryl hydrocarbon receptor nuclear translocator homolog)
- dpl-1 (Transcription factor dpl-1)
- dpy-26 (Condensin complex subunit dpy-26)
- egl-27 (Egg-laying defective protein 27;GATA-type domain-containing protein)
- egl-38 (Paired box protein 5 homolog)
- F16B12.6 (DUF7747 domain-containing protein)
- F37B4.10 (C2H2-type domain-containing protein)
- ham-1 (Stork-head box protein ham-1)
- isw-1 (Chromatin-remodeling complex ATPase chain isw-1)
- K09A11.1 (BED-type domain-containing protein)
- lir-2 (C2H2-type domain-containing protein)
- tbx-2 (T-box protein 2)
- ztf-7 (Zinc finger protein ztf-7)

Genes expressed here: WBPaper00003915 (4):
- nlp-13 (Neuropeptide-Like Protein)
- nlp-15 (Neuropeptide-Like Protein)
- nlp-3 (Neuropeptide-Like Protein)
- nlp-7 (Neuropeptide-like protein 7)

Genes expressed here: WBPaper00025129 (4):
tag-123, chup-1, zipt-7.1, egli-1

Genes expressed here: WBPaper00029055 (23):
- nhr-213 (Nuclear Hormone Receptor family;Nuclear hormone receptor family member nhr-213)
- zip-4 (Transcription factor zip-4)
- ceh-20 (Homeobox protein ceh-20)
- let-607 (CREB-H transcription factor homolog let-607)
- ceh-83 (Homeodomain-only protein)
- mls-1 (T-box transcription factor mls-1)
- ceh-48 (One cut domain family member)
- nhr-71 (Nuclear hormone receptor family member nhr-71)
- flh-2 (FLYWCH transcription factor 2)
- nhr-57 (Nuclear hormone receptor family member nhr-57)
- R07G3.8 (CYRIA/CYRIB Rac1 binding domain-containing protein)
- dve-1 (Homeobox protein dve-1)
- blmp-1 (B lymphocyte-induced maturation protein 1 homolog)
- nhr-58 (Nuclear receptor domain-containing protein)
- atf-6 (Transcription factor atf-6 homolog)
- atf-8 (BZIP domain-containing protein)
- lir-3 (Transcription factor lir-3)
- oma-1 (CCCH-type zinc finger protein oma-1)
- nhr-132 (NR LBD domain-containing protein)
- nhr-208 (Nuclear Hormone Receptor family)
- ceh-13 (Homeobox protein ceh-13)
- nhr-41 (Nuclear Hormone Receptor family;Nuclear hormone receptor E75;Nuclear receptor)
- daf-16 (Forkhead box protein O)

Genes expressed here: WBPaper00040634 (4):
- cah-4 (Alpha-carbonic anhydrase domain-containing protein)
- cah-2 (Putative carbonic anhydrase-like protein 2)
- cah-3 (Putative carbonic anhydrase 3)
- cah-5 (Putative carbonic anhydrase 5)

Genes expressed here: WBPaper00042184 (11):
- ins-1 (Insulin-like peptide INSL5)
- ins-10 (INSulin related)
- ins-15 (INSulin related)
- ins-17 (Insulin-like peptide 17)
- ins-18 (INSulin related)
- ins-28 (INSulin related)
- ins-3 (putative insulin-like peptide beta-type 3)
- ins-4 (putative insulin-like peptide beta-type 1)
- ins-5 (Putative insulin-like peptide beta-type 6)
- ins-7 (Insulin-like peptide 7;putative insulin-like peptide beta-type 4)
- ins-8 (INSulin related)

Genes expressed here: WBPaper00042262 (5):
- dmd-6 (DM domain-containing protein)
- fkh-7 (Fork-head domain-containing protein)
- fkh-9 (Forkhead transcription factor fkh-9)
- klf-3 (Kruppel-like factor 3)
- nurf-1 (Bromo domain-containing protein;Bromodomain-containing protein;DDT domain-containing protein;Nucleosome-remodeling factor subunit NURF301;Nucleosome-remodeling factor subunit NURF301-like)

Genes expressed here: WBPaper00050037 (8):
- sup-21 (tRNA-Trp)
- sup-24 (tRNA-Trp)
- sup-28 (tRNA-Trp)
- sup-29 (tRNA-Trp)
- sup-33 (tRNA-Trp)
- sup-34
- sup-5 (tRNA-Trp)
- sup-7 (tRNA-Trp)

Genes expressed here: WBPaper00053510 (6):
- srb-17 (Serpentine receptor class beta-17)
- srh-210 (pseudo)
- srh-270 (Serpentine Receptor, class H)
- srr-4 (Serpentine Receptor, class R)
- srz-102 (Serpentine Receptor, class Z)
- str-31 (Seven TM Receptor)

Genes expressed here: WBPaper00065028 (4):
- ergo-1 (Piwi domain-containing protein;Piwi-like protein ergo-1)
- nrde-3 (Nuclear RNAi defective-3 protein)
- ppw-1 (Piwi domain-containing protein)
- vsra-1 (Piwi domain-containing protein)

Structure: vulva
female genital.
Identifier: WBbt:0006748
Parent terms: is a hermaphrodite-specific; is a sex organ; part of midbody; part of egg-laying apparatus
Child terms with annotated genes: vulval cell (829)
